H2AC20 (Homo sapiens): relations recorded in curated interaction databases

H2AC20 interacts with ACTG1 (BioGRID) [PMID 23160995]; ALDH3A1 (IntAct/BioGRID) [PMID 28514442]; ANP32A (BioGRID) [PMID 15136563]; APLF (BioGRID) [PMID 27067600, 33961781]; APP (BioGRID) [PMID 21244100]; ARMC12 (BioGRID) [PMID 30026490]; ASXL1 (BioGRID) [PMID 36180891]; ASXL2 (BioGRID) [PMID 36180891]; ASXL3 (BioGRID) [PMID 36180891]; ATF2 (BIND) [PMID 15546613]; ATXN7L3 (BioGRID) [PMID 21746879]; AURKB (BioGRID) [PMID 17914355]; BAP1 (BioGRID) [PMID 20436459, 25283999, 26739236]; BARD1 (BioGRID) [PMID 19916563, 29180510, 37633270]; BLOC1S5 (BioGRID) [PMID 33961781]; BMI1 (BioGRID/HPRD) [PMID 16710298, 16714294, 21772249, 27108688]; BRCA1 (BioGRID) [PMID 11927591, 19916563, 29180510, 37633270]; BRD3 (BioGRID) [PMID 30554943]; BTRC (BioGRID) [PMID 36199071]; C16orf87 (BioGRID) [PMID 33961781]; CAPZA2 (BioGRID) [PMID 33961781]; CBL (BioGRID) [PMID 36470425]; CCDC86 (BioGRID) [PMID 33961781]; CCNF (BioGRID) [PMID 36114006]; CCR1 (BioGRID) [PMID 33961781].
H2AC20 interacts with CD99L2 (BioGRID) [PMID 33961781]; CDY1 (HPRD) [PMID 12072557]; CDY1B (HPRD) [PMID 12072557]; CDYL (BioGRID) [PMID 33961781]; CENPA (BioGRID) [PMID 16622419]; CETN2 (BioGRID) [PMID 33961781]; CFAP141 (BioGRID) [PMID 33961781]; CFDP1 (BioGRID) [PMID 33961781]; CHD4 (BioGRID) [PMID 28977666]; CHUK (IntAct/BioGRID) [PMID 32707033]; CIT (BioGRID) [PMID 31586073]; COPS7B (BioGRID) [PMID 24981860]; CRAMP1 (BioGRID) [PMID 33961781]; CRP (BioGRID) [PMID 1989977]; CSTF1 (BioGRID) [PMID 29180510]; CTCF (BioGRID) [PMID 14759373, 33961781]; CTCFL (BioGRID) [PMID 17048991]; CUL4B (IntAct/BioGRID) [PMID 24981860]; CXXC1 (BioGRID) [PMID 33961781]; DDB2 (BioGRID) [PMID 22334663]; DDX21 (BioGRID) [PMID 33961781]; DDX3X (IntAct) [PMID 22810585]; DEK (BioGRID) [PMID 16696975]; DHX57 (BioGRID) [PMID 33961781]; DNMT1 (BioGRID) [PMID 26065575].
H2AC20 interacts with DNMT3L (BioGRID) [PMID 17687327]; DNTTIP2 (HPRD) [PMID 12786946]; E2F1 (BIND) [PMID 11799066, 11799067, 12808131, 15706352, 15731768]; E2F2 (BIND) [PMID 15706352]; E2F3 (BIND) [PMID 15706352]; E2F4 (BIND) [PMID 11799066, 11799067, 15525513, 15706352, 15782160, 15861133]; EBNA1BP2 (BioGRID) [PMID 33961781]; EFTUD2 (BioGRID) [PMID 28515276]; EGR2 (BIND) [PMID 11909874]; EGR3 (BIND) [PMID 11909874]; EIF2AK2 (BioGRID) [PMID 9447982]; ELK4 (IntAct/BioGRID) [PMID 31980649]; EP300 (BioGRID) [PMID 15136563, 15308690, 15664194, 16096645, 16415179]; EPDR1 (BioGRID) [PMID 33961781]; ERCC6 (BioGRID) [PMID 20541997]; ESR1 (BioGRID) [PMID 20348541]; FAM227B (BioGRID) [PMID 33961781]; FBL (BioGRID) [PMID 30540930]; FLCN (BioGRID) [PMID 33961781]; FNDC5 (BioGRID) [PMID 33961781]; FOLR1 (BioGRID) [PMID 34185411]; FOXM1 (BIND) [PMID 15654331]; FOXP2 (IntAct/BioGRID) [PMID 28514442, 33961781]; GATAD2A (BioGRID) [PMID 16415179]; GATAD2B (BioGRID) [PMID 16415179].
H2AC20 interacts with GATD3 (BioGRID) [PMID 33961781]; GOLGA7 (BioGRID) [PMID 33961781]; GON4L (BioGRID) [PMID 33961781]; GPX7 (BioGRID) [PMID 33961781]; GZF1 (BioGRID) [PMID 33961781]; H1-1 (IntAct/BioGRID) [PMID 30021884]; H1-4 (BioGRID) [PMID 33961781]; H1-6 (BioGRID) [PMID 33961781]; H2AC4 (BioGRID) [PMID 33961781]; H2AC8 (BioGRID) [PMID 33961781]; H2AX (BioGRID) [PMID 20224553, 33961781]; H2AZ1 (BioGRID) [PMID 33961781]; H2BC1 (BioGRID) [PMID 8598932, 22467210]; H2BC17 (BioGRID) [PMID 33961781]; H2BC21 (BioGRID/HPRD) [PMID 12786946, 24526689, 35271311]; H2BC26 (BioGRID) [PMID 33961781]; H2BC5 (BioGRID) [PMID 33961781]; H2BC9 (IntAct/BioGRID) [PMID 30021884]; H3-4 (IntAct/BioGRID/HPRD) [PMID 12786946, 30021884]; H3-7 (BioGRID) [PMID 30021884, 33961781]; H3C1 (BioGRID) [PMID 8598932, 16622419, 22467210, 24981860, 26527279]; H3C10 (BioGRID) [PMID 8598932, 16622419, 22467210, 24981860, 26527279]; H3C11 (BioGRID) [PMID 8598932, 16622419, 22467210, 24981860, 26527279]; H3C12 (BioGRID) [PMID 8598932, 16622419, 22467210, 24981860, 26527279]; H3C13 (IntAct/BioGRID) [PMID 24981860, 30021884].
H2AC20 interacts with H3C14 (IntAct/BioGRID) [PMID 24981860, 30021884]; H3C15 (IntAct/BioGRID) [PMID 24981860, 30021884]; H3C2 (BioGRID) [PMID 8598932, 16622419, 22467210, 24981860, 26527279]; H3C3 (BioGRID) [PMID 8598932, 16622419, 22467210, 24981860, 26527279]; H3C4 (BioGRID) [PMID 8598932, 16622419, 22467210, 24981860, 26527279]; H3C6 (BioGRID) [PMID 8598932, 16622419, 22467210, 24981860, 26527279]; H3C7 (BioGRID) [PMID 8598932, 16622419, 22467210, 24981860, 26527279]; H3C8 (BioGRID) [PMID 8598932, 16622419, 22467210, 24981860, 26527279]; H4C1 (BioGRID) [PMID 8598932, 14578449, 22467210, 33961781]; H4C11 (BioGRID) [PMID 8598932, 14578449, 22467210, 33961781]; H4C12 (BioGRID) [PMID 8598932, 14578449, 22467210, 33961781]; H4C13 (BioGRID) [PMID 8598932, 14578449, 22467210, 33961781]; H4C14 (BioGRID) [PMID 8598932, 14578449, 22467210, 33961781]; H4C15 (BioGRID) [PMID 8598932, 14578449, 22467210, 33961781]; H4C16 (BioGRID) [PMID 8598932, 14578449, 22467210, 33961781]; H4C2 (BioGRID) [PMID 8598932, 14578449, 22467210, 33961781]; H4C3 (BioGRID) [PMID 8598932, 14578449, 22467210, 33961781]; H4C4 (BioGRID) [PMID 8598932, 14578449, 22467210, 33961781]; H4C5 (BioGRID) [PMID 8598932, 14578449, 22467210, 33961781]; H4C6 (BioGRID) [PMID 8598932, 14578449, 22467210, 33961781]; H4C8 (BioGRID) [PMID 8598932, 14578449, 22467210, 33961781]; H4C9 (BioGRID) [PMID 8598932, 14578449, 22467210, 33961781]; HAT1 (BioGRID) [PMID 9427644]; HCN1 (BioGRID) [PMID 33961781]; HDAC2 (BioGRID) [PMID 12626569].
H2AC20 interacts with HDAC5 (BioGRID) [PMID 21081666]; HEXIM1 (BioGRID) [PMID 29845934]; HMG20A (BioGRID) [PMID 33961781]; HMGA2 (BioGRID) [PMID 33961781]; HMGN4 (BioGRID) [PMID 33961781]; HNRNPD (BioGRID) [PMID 26318153]; HORMAD2 (BioGRID) [PMID 33961781]; HP1BP3 (BioGRID) [PMID 33961781]; HPF1 (BioGRID) [PMID 27067600]; HSF1 (BioGRID) [PMID 36339263]; IFI6 (BioGRID) [PMID 33961781]; INO80 (BioGRID) [PMID 25283999]; IPO9 (BioGRID) [PMID 33961781]; IQCN (IntAct/BioGRID) [PMID 28514442, 33961781]; IRAK3 (IntAct/BioGRID) [PMID 32707033]; ITGAD (BioGRID) [PMID 33961781]; JARID2 (BIND) [PMID 15542826]; JUN (BIND) [PMID 15546613]; KAT2A (BioGRID) [PMID 8684459, 16096645]; KAT2B (BioGRID) [PMID 8684459]; KAT5 (HPRD) [PMID 10096020]; KAT6A (BioGRID) [PMID 36180891]; KAT7 (BioGRID) [PMID 15963510]; KDM5A (BIND) [PMID 15949438]; KLHL20 (BioGRID) [PMID 33961781].
H2AC20 interacts with KPNA4 (IntAct) [PMID 22810585]; KRI1 (BioGRID) [PMID 33961781]; KRR1 (BioGRID) [PMID 33961781]; LACC1 (IntAct/BioGRID) [PMID 26186194, 28514442, 33961781]; LARP7 (BioGRID) [PMID 29845934]; LIG3 (BioGRID) [PMID 33961781]; LIN28A (IntAct/BioGRID) [PMID 33961781, 34816099]; LINGO1 (IntAct/BioGRID) [PMID 28514442, 33961781]; LMNB1 (BioGRID) [PMID 35271311]; LY6D (BioGRID) [PMID 33961781]; MACROH2A1 (BioGRID) [PMID 33961781]; MAP1B (BioGRID) [PMID 35777956]; MAP3K13 (IntAct/BioGRID) [PMID 28514442, 33961781]; MAPK8 (IntAct) [PMID 26496610]; MAPRE1 (BioGRID) [PMID 35271311]; MAPT (IntAct) [PMID 35063084]; MAX (BIND) [PMID 12808131]; MBD1 (BIND) [PMID 14633992]; MBNL1 (BioGRID) [PMID 33961781]; MCM2 (BioGRID) [PMID 25963833, 33961781]; MCM5 (BioGRID) [PMID 25963833, 33961781]; MECP2 (BIND/BioGRID) [PMID 14633992, 21278419]; MED6 (BIND) [PMID 15808511]; MELTF (BioGRID) [PMID 33961781]; MEPCE (BioGRID) [PMID 29845934].
H2AC20 interacts with MIER1 (BioGRID) [PMID 33961781]; MIER3 (BioGRID) [PMID 33961781]; MLLT1 (BioGRID) [PMID 25921070]; MMP2 (IntAct/BioGRID) [PMID 28514442, 33961781]; MORF4L1 (BioGRID) [PMID 20332121]; MORF4L2 (BioGRID) [PMID 20332121]; MRPL50 (BioGRID) [PMID 33961781]; MRPS30 (BioGRID) [PMID 33961781]; MSL2 (BioGRID) [PMID 21726816]; MTERF3 (BioGRID) [PMID 33961781]; MYC (BIND/BioGRID) [PMID 12808131, 35013218]; MYCN (BioGRID) [PMID 35013218]; MYSM1 (BioGRID) [PMID 17707232, 21245042]; NAA40 (BioGRID) [PMID 25619998]; NAP1L1 (BioGRID) [PMID 33961781]; NAP1L4 (BioGRID) [PMID 11073993]; NAT10 (BioGRID) [PMID 33961781]; NCAPH (BioGRID) [PMID 21633354]; NCF1 (BioGRID) [PMID 33961781]; NCL (BioGRID) [PMID 16601700]; NEIL1 (BioGRID) [PMID 33961781]; NEK4 (IntAct/BioGRID) [PMID 25798074]; NPM1 (BioGRID) [PMID 16107701]; NRSN1 (BioGRID) [PMID 33961781]; NSD2 (IntAct/BioGRID) [PMID 24981860].
H2AC20 interacts with ORC1 (BioGRID) [PMID 31160578]; PARP1 (BIND) [PMID 15808511]; PARP10 (BioGRID) [PMID 15674325]; PARP2 (BioGRID) [PMID 33961781]; PBRM1 (BioGRID) [PMID 20368734]; PCDH7 (BioGRID) [PMID 36762613]; PELP1 (BioGRID) [PMID 15456770]; PEMT (BioGRID) [PMID 33961781]; PHIP (BioGRID) [PMID 29089422]; PIM2 (IntAct/BioGRID) [PMID 32707033]; PIM3 (IntAct/BioGRID) [PMID 32707033]; PINK1 (BioGRID) [PMID 31300519, 33961781]; PLK2 (IntAct/BioGRID) [PMID 32707033]; POLR2A (BIND) [PMID 15899964]; POLR2C (BioGRID) [PMID 18562274]; POT1 (BioGRID) [PMID 27228173]; PPM1G (IntAct/BioGRID) [PMID 28330616, 33961781]; PRAME (BioGRID) [PMID 23460923]; PRC1 (BioGRID) [PMID 31586073]; PRDM10 (BioGRID) [PMID 33961781]; PRKCB (IntAct/BioGRID) [PMID 31980649]; PRKN (BioGRID) [PMID 32929329]; PRKRA (BioGRID) [PMID 33961781]; PRMT5 (BioGRID) [PMID 15670829]; PRMT7 (BioGRID) [PMID 17048991].
H2AC20 interacts with PUM3 (BioGRID) [PMID 33961781]; PURA (BioGRID) [PMID 33961781]; RAB37 (BioGRID) [PMID 33961781]; RAB39B (BioGRID) [PMID 33961781]; RAD18 (IntAct/BioGRID) [PMID 24981860]; RAG1 (BioGRID) [PMID 20122409]; RARA (BioGRID) [PMID 16107701]; RB1 (BIND) [PMID 15949438]; RBBP4 (BIND/BioGRID/HPRD) [PMID 9427644, 12628926]; RBBP7 (BioGRID) [PMID 9427644]; RBL2 (BIND) [PMID 15525513, 15861133]; RBM19 (BioGRID) [PMID 33961781]; RBM28 (BioGRID) [PMID 33961781]; RBM4B (BioGRID) [PMID 33961781]; RCC1 (BioGRID) [PMID 20347844]; RGR (BioGRID) [PMID 33961781]; RHOBTB1 (BIND) [PMID 15949438]; RIOK2 (IntAct/BioGRID) [PMID 32707033]; RNF123 (BioGRID) [PMID 29676528]; RNF168 (BioGRID) [PMID 19203578, 21041483, 22492721, 22980979, 24518117]; RNF169 (BioGRID) [PMID 22742833]; RNF2 (BioGRID/HPRD) [PMID 15386022, 16710298, 16714294, 16943429, 20351251, 21772249 and 3 more]; RNF20 (BioGRID) [PMID 21443952]; RNF4 (BioGRID) [PMID 32521226]; RNF8 (BioGRID) [PMID 22980979, 28525740].
H2AC20 interacts with RORB (BioGRID) [PMID 33961781]; RPL13 (BioGRID) [PMID 33961781]; RPL19 (BioGRID) [PMID 33961781]; RPL26L1 (BioGRID) [PMID 33961781]; RPL3 (BioGRID) [PMID 33961781]; RPLP0 (BioGRID) [PMID 33961781]; RPS10 (BioGRID) [PMID 33961781]; RPS15 (BioGRID) [PMID 33961781]; RPS17 (BioGRID) [PMID 33961781]; RPS19 (BioGRID) [PMID 33961781]; RPS2 (BioGRID) [PMID 33961781]; RPS3 (BioGRID) [PMID 33961781]; RPS6KA4 (IntAct/BioGRID) [PMID 32707033]; RRS1 (IntAct/BioGRID) [PMID 28514442, 33961781]; RSL1D1 (BioGRID) [PMID 33961781]; SART3 (BioGRID) [PMID 24526689]; SCG5 (BioGRID) [PMID 33961781]; SENP3 (BioGRID) [PMID 33961781]; SETD7 (IntAct/BioGRID) [PMID 24981860]; SGIP1 (BioGRID) [PMID 33961781]; SIRT6 (BioGRID) [PMID 33961781]; SIRT7 (BioGRID) [PMID 16618798]; SLC2A3 (BioGRID) [PMID 33961781]; SLFN11 (BioGRID) [PMID 33536335]; SMARCA4 (BIND) [PMID 15780937].
H2AC20 interacts with SMC2 (BioGRID) [PMID 21633354]; SMN1 (BioGRID) [PMID 19928837]; SMN2 (BioGRID) [PMID 19928837]; SS18L2 (BioGRID) [PMID 33961781]; SSRP1 (BioGRID) [PMID 21969370, 33961781, 35271311]; SSUH2 (BioGRID) [PMID 33961781]; STK17B (IntAct/BioGRID) [PMID 32707033]; STK19 (IntAct/BioGRID) [PMID 32707033]; STK36 (IntAct/BioGRID) [PMID 32707033]; STK38 (BioGRID) [PMID 26527279]; STX17 (BioGRID) [PMID 33961781]; SUPT16H (BioGRID) [PMID 33961781]; SUV39H1 (BioGRID) [PMID 33961781]; TAF1 (BIND) [PMID 12808131, 15899964, 15988478]; TAF15 (BioGRID) [PMID 8598932]; TAF1A (BioGRID) [PMID 15136563]; TAF1B (BioGRID) [PMID 15136563, 17179179]; TBCK (IntAct/BioGRID) [PMID 32707033]; TCF20 (BioGRID) [PMID 22081970]; TERF2 (BioGRID) [PMID 27228173]; THAP12 (BioGRID) [PMID 33961781]; THRA (BIND) [PMID 15808511]; TMEM35B (BioGRID) [PMID 33961781]; TMTC4 (BioGRID) [PMID 33961781]; TNFSF13 (BioGRID) [PMID 33961781].
H2AC20 interacts with TNNI3K (IntAct/BioGRID) [PMID 32707033]; TOMM20 (BioGRID) [PMID 33961781]; TOMM70 (IntAct) [PMID 36217030]; TONSL (BioGRID) [PMID 33961781]; TOP2A (BioGRID) [PMID 35271311]; TPT1 (BioGRID) [PMID 28846114]; TRIM37 (BioGRID) [PMID 25470042]; TRIM41 (BioGRID) [PMID 33961781]; TRIM67 (BioGRID) [PMID 36215168]; TSPY1 (BioGRID) [PMID 16996029]; TSSK6 (BioGRID) [PMID 15870294]; UBC (BioGRID) [PMID 24526689, 28190767]; UBE2A (BioGRID) [PMID 24981860]; UBE2B (BioGRID) [PMID 20080676, 23339190]; UBE2H (BioGRID) [PMID 8543049]; UBR2 (BioGRID) [PMID 20080676, 22616001]; UIMC1 (BioGRID) [PMID 19015238, 25132264]; ULK3 (IntAct/BioGRID) [PMID 32707033]; UPK1A (BioGRID) [PMID 33961781]; USP10 (BioGRID) [PMID 21245042]; USP12 (BioGRID) [PMID 21183687]; USP15 (BioGRID) [PMID 24526689]; USP16 (BioGRID) [PMID 17914355, 21245042]; USP2 (BioGRID) [PMID 26507658]; USP22 (BioGRID) [PMID 21746879].
H2AC20 interacts with USP46 (BioGRID) [PMID 21183687]; USP48 (BioGRID) [PMID 36607699]; USP51 (BioGRID) [PMID 27083998]; USP7 (BioGRID) [PMID 25605328, 26507658]; USP8 (BioGRID) [PMID 26507658]; VIRMA (BioGRID) [PMID 29507755]; VMA21 (BioGRID) [PMID 24034696]; VSX1 (IntAct/BioGRID) [PMID 26186194, 28514442, 33961781]; WDTC1 (BioGRID) [PMID 27113764]; XPC (BioGRID) [PMID 33961781]; YBX1 (BioGRID) [PMID 33961781]; YBX2 (BioGRID) [PMID 33961781]; YBX3 (BioGRID) [PMID 33961781]; ZBTB33 (BIND) [PMID 15543138]; ZCRB1 (BioGRID) [PMID 33961781]; ZNF346 (BioGRID) [PMID 33961781]; ZRANB1 (BioGRID) [PMID 35944360].
H2AC20 is in a complex with DNTT (CORUM) [PMID 12786946]; DNTTIP2 (CORUM) [PMID 12786946]; H2BC21 (CORUM) [PMID 12786946]; H3C1 (CORUM) [PMID 12786946]; H3C10 (CORUM) [PMID 12786946]; H3C11 (CORUM) [PMID 12786946]; H3C12 (CORUM) [PMID 12786946]; H3C2 (CORUM) [PMID 12786946]; H3C3 (CORUM) [PMID 12786946]; H3C4 (CORUM) [PMID 12786946]; H3C6 (CORUM) [PMID 12786946]; H3C7 (CORUM) [PMID 12786946]; H3C8 (CORUM) [PMID 12786946]; H4C1 (CORUM) [PMID 12786946]; H4C11 (CORUM) [PMID 12786946]; H4C12 (CORUM) [PMID 12786946]; H4C13 (CORUM) [PMID 12786946]; H4C14 (CORUM) [PMID 12786946]; H4C15 (CORUM) [PMID 12786946]; H4C16 (CORUM) [PMID 12786946]; H4C2 (CORUM) [PMID 12786946]; H4C3 (CORUM) [PMID 12786946]; H4C4 (CORUM) [PMID 12786946]; H4C5 (CORUM) [PMID 12786946]; H4C6 (CORUM) [PMID 12786946].
H2AC20 is in a complex with H4C8 (CORUM) [PMID 12786946]; H4C9 (CORUM) [PMID 12786946]; PCNA (CORUM) [PMID 12786946].